Organism: Homo sapiens
Source: Enrichr library BioPlex 2017
Set type: proteins that physically interact with the named protein or belong to its complex
Resource: http://bioplex.hms.harvard.edu/

Genes (36):
CBFB, SNX3, HMGCS1, KHDC4, RBM24, NAA50, RAP1BL, CCDC82, DDX46, ZC3H11A, PDE4DIP, IL31RA, CDK15, EIF2A, PLS1, CPLX3, GDF5, ALDH2, HDGFL2, ZRANB2, ACAD9, TBC1D22B, KIR3DS1, FRMD1, FCF1,
GPR18, CCNYL1, RAB11B, DDX19B, MAPK9, VRK1, FBXL4, KIF3A, SYT16, GPBP1, LACC1

Gene set: SERPINB5
